# rudimentary Mullerian ducts

Organism: Mus musculus
Source: Mouse Genome Informatics, Mammalian Phenotype annotations of single-gene genotypes

not fully developed or remnants of the transient embryonic drainage tubes of the embryonic kidney (mesonephric tubules) that empty into the cloaca and in the female develop into the oviducts, uterus, and cranial vagina

Genes whose perturbation gives this phenotype (1):
- Pax2 (paired box 2): Pax2<tm1Pgr>/Pax2<tm1Pgr> PMID:8575306

Identifier: MP:0009076
Synonyms: rudimentary Muller ducts; rudimentary paramesonephric ducts
Parent terms: is a abnormal Mullerian duct morphology
